Set: TG(22:2(13Z,16Z)/22:6(4Z,7Z,10Z,13Z,16Z,19Z)/20:5(5Z,8Z,11Z,14Z,17Z))
Species: Homo sapiens
Database: Harmonizome dataset HMDB Metabolites of Enzymes
Link: http://www.hmdb.ca/metabolites/HMDB54627
Set type: metabolite
Association: protein-metabolite associations by manual literature curation
Measurement: association by literature curation

Genes (34):
- CEL (carboxyl ester lipase)
- PNPLA3 (patatin like domain 3, 1-acylglycerol-3-phosphate O-acyltransferase)
- P4HB (prolyl 4-hydroxylase subunit beta)
- PLB1 (phospholipase B1)
- LPL (lipoprotein lipase)
- CPT1B (carnitine palmitoyltransferase 1B)
- LIPE (lipase E, hormone sensitive type)
- MOGAT3 (monoacylglycerol O-acyltransferase 3)
- APOB (apolipoprotein B)
- CES1 (carboxylesterase 1)
- LIPC (lipase C, hepatic type)
- DGAT2 (diacylglycerol O-acyltransferase 2)
- MTTP (microsomal triglyceride transfer protein)
- CPT1A (carnitine palmitoyltransferase 1A)
- MGLL (monoglyceride lipase)
- SLC27A1 (solute carrier family 27 member 1)
- APOA4 (apolipoprotein A4)
- CPT2 (carnitine palmitoyltransferase 2)
- PNLIP (pancreatic lipase)
- APOC3 (apolipoprotein C3)
- CETP (cholesteryl ester transfer protein)
- APOE (apolipoprotein E)
- CD36 (CD36 molecule (CD36 blood group))
- LIPG (lipase G, endothelial type)
- MOGAT2 (monoacylglycerol O-acyltransferase 2)
- PNPLA4 (patatin like domain 4, phospholipase and triacylglycerol lipase)
- LIPF (lipase F, gastric type)
- APOA5 (apolipoprotein A5)
- PNLIPRP2 (pancreatic lipase related protein 2 (gene/pseudogene))
- LIPA (lipase A, lysosomal acid type)
- PNLIPRP1 (pancreatic lipase related protein 1)
- DGAT1 (diacylglycerol O-acyltransferase 1)
- APOA1 (apolipoprotein A1)
- MOGAT1 (monoacylglycerol O-acyltransferase 1)
